microRNA set: calcium-dependent cysteine-type endopeptidase inhibitor activity (GO:0010859)
Species: Homo sapiens
Database: miEAA, GO Annotations indirect mature

microRNAs (5):
hsa-miR-1-3p, hsa-miR-124-3p, hsa-miR-150-5p, hsa-miR-222-3p, hsa-miR-30a-5p
